melanosome localization
Rattus norvegicus, Gene Ontology annotations

Any process in which a melanosome is transported to, and/or maintained in, a specific location within the cell.

Identifier: GO:0032400
Synonyms: melanosome localisation
Parent terms: is a pigment granule localization
Child terms with annotated genes: establishment of melanosome localization (15); melanosome transport (15)
Aspect: biological process
Evidence codes: IEA electronic annotation; ISO sequence orthology

Genes annotated directly (5):
- Bloc1s6 (biogenesis of lysosomal organelles complex 1 subunit 6): involved in, IEA
- Mlph (melanophilin): acts upstream of or within, ISO
- Mreg (melanoregulin): involved in, IEA; ISO
- Myo5a (myosin VA): acts upstream of or within, ISO
- Opn3 (opsin 3): involved in, IEA; ISO

Genes annotated directly: involved in, ISO (4):
Gpr143, Rab27a, Vps33a, Vps33b

Further genes annotated to more specific terms (10):
Dctn1 Bloc1s3 Bloc1s5 Rab17 Map2k1 Asip Rab11a Dctn2 Rab1a Rab11b
